Gene set: EPHA forward signaling
Species: Homo sapiens
Database: Harmonizome dataset PID Pathways
Link: http://public.ndexbio.org/#/network/f25420e8-6191-11e5-8ac5-06603eb7f303
Set type: pathway
Association: protein-pathway associations from curated pathways
Measurement: association by literature curation

Genes (34):
ARHGEF15 BLK CBL CDK5 CRK CRKL EFNA1 EFNA2 EFNA3 EFNA5 EPHA1 EPHA2 EPHA3 EPHA4 EPHA5 EPHA6 EPHA7 EPHA8 FGR FYN HCK LCK LYN NGEF PIK3CG
PIK3R5 PIK3R6 PLCG1 RHOA ROCK1 SRC VAV2 VAV3 YES1
